Organism: Macaca mulatta
Source: Gene Ontology annotations
Aspect: cellular component
Evidence codes: IBA biological aspect of ancestor; IEA electronic annotation

Genes annotated directly (6):
- ATP6V0A4 (ATPase H+ transporting V0 subunit a4): part of, IBA; IEA
- ATP6V0A2 (ATPase H+ transporting V0 subunit a2): part of, IBA
- TCIRG1 (T cell immune regulator 1, ATPase H+ transporting V0 subunit a3): part of, IBA
- VMA22: part of, IBA; IEA
- ATP6V0A1 (ATPase H+ transporting V0 subunit a1): part of, IBA
- ATP6V0D2 (ATPase H+ transporting V0 subunit d2): part of, IBA; IEA

Genes annotated directly: part of, IEA (8):
- ATP6AP2 (ATPase H+ transporting accessory protein 2)
- ATP6V0D1 (ATPase H+ transporting V0 subunit d1)
- ATP6V1B1 (ATPase H+ transporting V1 subunit B1)
- ATP6V1F (ATPase H+ transporting V1 subunit F)
- ATP6V1G1 (ATPase H+ transporting V1 subunit G1)
- ATP6V1G2 (ATPase H+ transporting V1 subunit G2)
- ATP6V1G3 (ATPase H+ transporting V1 subunit G3)
- VMA12

Further genes annotated to more specific terms (14):
ATP6AP1 ATP6V0E1 ATP6V1A ATP6V1B2 ATP6V1C1 ATP6V1C2 ATP6V1D ATP6V1E1 ATP6V1E2 ATP6V1H F7E5P0 LOC114669790 LOC712644 SPAAR

GO term: vacuolar proton-transporting V-type ATPase complex
A proton-transporting two-sector ATPase complex found in the vacuolar membrane, where it acts as a proton pump to mediate acidification of the vacuolar lumen.
Identifier: GO:0016471
Synonyms: vacuolar hydrogen-translocating V-type ATPase complex
Parent terms: is a proton-transporting V-type ATPase complex; part of vacuolar membrane
Child terms with annotated genes: vacuolar proton-transporting V-type ATPase, V0 domain (7); vacuolar proton-transporting V-type ATPase, V1 domain (12); lysosomal proton-transporting V-type ATPase complex (5)
